Experiment (factor, cell type, genome): CTCF HGPSCELL HG19
Species: Homo sapiens
Database: ChEA3, ENCODE ChIP-seq library
Content: genes bound by the factor in one ENCODE ChIP-seq experiment

Putative targets (1820):
MICU2, RNF39, TP53I11, QDPR, PPIF, PRICKLE2, KRAS, ERMN, TTC7B, LRRC20, LRWD1, MIR718, DEPDC1B, PPP1R14A, RBM10, ZCCHC14, ZNF197, MZT2B, ZNF638, TEN1-CDK3, EHD1, GINS3, DCAF10, PCDHB13, CT62,
SNAR-G2, FAM224B, INKA2, PF4V1, UNC5CL, PRDX6, MRM1, KLHDC2, EML1, SCAP, PIGO, SCAMP1, CCDC142, SLC30A1, ANKRD20A11P, THUMPD1, ATG16L1, MN1, BAK1, XYLB, COQ10B, ZNF649, GGNBP1, SEC14L1, UBAC1,
WDHD1, FAM225B, ODAD3, ZNF398, MTMR6, FAM225A, TTC21B, VBP1, CT45A1, SLC6A15, ST6GALNAC5, LHFPL6, MFAP3L, ZSCAN23, TBC1D20, PTGS2, GYG1, MIMS1, STX16, FOXN2, EIF2D, NDUFAB1, ARL4A, GCH1, ZNF75D,
LYPLAL1, ATAD2B, CETN4P, CNIH1, BIRC2, PCDHAC1, APCDD1, CHSY3, MIR4785, CADM1, SF3A3, PTK2, CASP10, MB, ZCCHC4, LAMC3, DCTN1, COMTD1, TAFA2, PREX2, SPAST, TM7SF3, TRAPPC4, HDAC2, EXT2,
DOP1A, RBM45, NUDT17, SMNDC1, GSTM1, NPHP3-ACAD11, ADAM22, ATN1, ARSK, TPD52L1, CCDC7, KIAA1328, LMTK2, STAM2, DUSP12, ALG5, NUS1, ARHGAP20, ZNF300P1, MARVELD2, SV2B, BRD7, TMEM65, CCDC6, BCOR,
MIPEP, FNDC1, UBXN2B, GUCY1B2, PPP1R3D, TDRKH, ANKRD18DP, BOLA3-DT, RNF217-AS1, ZNF783, BICRA, OSBPL6, TUBE1, TRIM47, CDC42SE1, TRAM1L1, NT5DC3, PPM1K, VPS37D, RUFY2, ANXA2P2, GPKOW, TTC5, APBB1, MAP2,
ITGA6, LPIN1, SNX19, PCDHB8, ABCA15P, NR2C1, RGPD8, WWC3, KCNC1, DPP8, CEP104, SNORD124, ASAP3, STX18, PRR16, PCDHGA12, TMED8, RPL5, SEMA3C, XPO5, TMEM272, ECE2, ADPRS, KITLG, CGB1,
CASTOR3P, DPYSL3, MIR1260B, ZNF337, AP2A2, FBLN1, INPP5F, PDLIM1, ARG2, YDJC, GSTZ1, MLLT11, KCTD18, PRDX3, ZDHHC6, EXOG, SPOCK1, ZNF674, DHX34, ARB2A, PODNL1, IFNA6, FAM43A, SLC25A37, FABP5,
HES6, NFASC, CAPN1, DPY19L1, UNC13B, KIF27, TOMM7, ERI1, TRPC4AP, COG2, C1QL4, SRSF4, CAB39L, MUCL1, EPS8, PRKCG, FAM162A, ABCC10, ISM1, SELL, CEP57L1, LIX1, MDM2, MTHFD1L, HIC1,
FUNDC2, JAK2, CIB2, FHIP2B, CLDN6, ANKS6, POLR2J, CNTLN, CT45A6, GNPDA2, SYPL1, NAAA, LDB2, MKNK2, IBA57, PIR, DGAT2, AMFR, RELT, SPART-AS1, ENOX1, AAAS, SPPL3, TPPP3, RSPO2,
MTIF2, NAT10, PUS7L, DHFR, OR2T3, ELMOD1, LRFN2, SLC26A6, HADHA, POLR2J3, TPGS2, NCBP2, AMIGO3, FSD1L, PIGC, FHIP2A, SEMA3G, COX17, SLC25A5-AS1, SLC31A2, TAF1B, NPM2, MMP10, ZNF282, SCN2A,
LRRC36, FAM66C, PSMD8, STEAP1, CPE, BTC, GPX8, HPS3, NOC3L, LRRK2, ZNF462, KRI1, NDST3, JADE2, ALG10B, KRTCAP2, PARP1, HGF, DDX52, PSMG1, CATSPERT, NDC80, GATAD1, OPA1, RPS4X,
FASN, TMEM184A, TNFRSF10A, SLC25A48, SMARCD1, MIR2277, MRPL39, HINT1, ARHGAP42, DET1, PAH, MIR22HG, STX18-AS1, NCEH1, SFRP4, DYNLT3, GPR156, NEFL, CES3, RPS28, GOSR1, ZNF326, ANKRD46, SNX17, METTL2A,
NSUN5P2, IER2, DYNLT5, SOAT1, KLHL27, RIMS1, TSPAN16, CDH2, POLR3A, ACO1, NBL1, EYA4, DDOST, SNX10, FADS1, KIF26B, RPL38, STRBP, PEG10, GDF15, TALDO1, TM2D3, DPH6, GMPS, TNIK,
TGFBR2, DFFB, PFDN4, SRSF8, FRY, TMC7, GREB1L, ITPK1, KIZ, ZNF781, ODAD1, SCML2, TAB1, AARS2, TMEM106C, WHAMMP2, COXFA4L2, PSMD6, GRAMD1C, METTL4, FAM66B, CENPV, CDK17, NOM1, TSC22D3,
SLC35B4, FAM224A, TMEM44, SLC13A2, ERLIN2, NIPBL, SILC1, SIRT4, QKI, ST8SIA6, BLTP3A, COG8, MINDY3, MRPS2, VPS36, UBE2K, BNC2, JMJD1C, SLC25A38, DTD1, BIRC3, NRTN, MLLT3, SLC16A9, CDC40,
ZBTB8A, TTC33, COQ10A, API5, MIR130A, EP300, RNF38, DYNLL1, RSL24D1, TIPARP-AS1, CATSPERG, RASGRF2, PXDNL, ZNF268, TUBGCP5, KLHL3, PDZD9, CFAP251, UCHL5, UBFD1, HOMER3, UBE2Z, ANKIB1, TNFRSF21, NCOR1,
CYRIB, ISOC1, CRBN, CLDN1, SLC14A2, FLOT2, RGS5, AAMP, PSIP1, TAF13, NTS, SCARNA20, MORF4L2, PIN1, PELO, SREK1IP1, LRRC71, RNF152, ACTA2, METTL23, PXYLP1, LINC00466, MPPED2, TPM1, ANKRD44,
GALNT12, SLC25A4, TMX4, VPS13D, AHI1-DT, FLNB, AHI1, WARS2, ZDHHC1, GPRIN1, FBXO6, SEC31A, NAA20, CENPW, ARL2-SNX15, SMCP, SLC48A1, ADAP1, UTP25, FCHO2, SECISBP2L, MAPK8IP3, FBXO43, BEND3, NR4A3,
GNAS, GEM, FBXO4, CCBE1, RMDN1, FZD3, GUK1, SNRPD1, GUSBP4, PRDM4, BTBD18, RIGI, ZNF341, CASP7, TIGD4, ZNF548, NUDT21, STAG1, ANGEL2, MAPT, USP51, GORASP2, RPL22L1, SLC27A2, PCDHB7,
HPD, TRAF4, FBXL7, OMA1, DYNC2H1, SOCS4, EHD3, NHLRC1, FAM53B, RSF1, PAK6, EIF1B, C1QL2, ANKRD52, TBPL2, FITM2, ZBTB45, RWDD1, TLL2, RAD21-AS1, POFUT1, TSLIG3C, MIR4683, F5, ZNF212,
OSGEPL1, RASGRP1, GOT2, TRAF6, OR51E2, TMEM205, CDKN2A, TEX261, TMEM47, COL21A1, GTF2IRD2B, TEX22, NFU1, METTL5, RTN1, CEP120, NABP2, EIF4EBP3, RPL23AP82, H4C4, GDE1, PRDM1, TNR, HSD17B6, UBL7,
STARD7, ALOXE3, CRPPA, CUL4B, EEF1AKMT2, GFM1, GSTP1, ZC3H12D, ANKRD31, GLRA1, PRELP, CKAP2, ZNF765, NSMCE1, SMTNL2, CHST7, COQ2, SNORA17A, MIR152, SNRNP40, TAF9B, FIBP, ATP10D, RPL36A-HNRNPH2, ALDH7A1,
MBNL3, GPCPD1, TMCO6, FAM47B, TOX4, MIR1247, MIR592, RARS1, GTF3C3, ADAMTS1, KCTD8, FAM199X, NUP54, CRYBB2P1, NSMCE4A, NUDT4, NLRX1, RBM7, SGCD, SPG11, MIR22, SAAL1, RBM19, BMP2, HIBCH,
ZNF354A, DRC2, TBX1, PRPF6, TLCD5, SDHD, H4C11, MTDH, TAMM41, CHD2, RPL36, TMEM51, ARHGDIA, EI24, SRRM3, CTR9, DNAJC11, BACH2, PRSS35, CHGB, PDE3A, EHD2, ZFYVE9, GPRC5A, STIP1,
TMBIM1, UQCRFS1, KRIT1, ERMP1, MICALL1, YME1L1, HDDC3, GTPBP4, DENND1B, SMAD3, SERTAD2, CSNK1G2, TTTY9B, CRACR2A, RSBN1L, SGCE, PKN2, NUP43, SRSF9, TIMCC, PDE4A, ABCD4, NKX2-6, RRP1, FBXO7,
PALM3, BRWD3, COL6A4P1, ACBD6, PRNT, RAB1A, ADORA2B, NEDD4, TPTE2P1, DHRS13, ZFP36L1, KLHDC9, RSAD1, FUZ, BECN1, ANP32B, ADAT2, UBE3D, NDUFV1, NPPC, SRGAP1, MEGF10, MOCS2, GPBP1, NBN,
ADSS2, N4BP1, WDFY3-AS2, GTSE1, FAM8A1, AGMO, MCIDAS, TGFBI, GALNT4, CD274, RSPH3, SEMA6A, NUP107, CREB1, ARIH1, HSPA2, AFTPH, AR, SLC30A5, TMEM150C, GUCY1B1, CBR4, SCNN1G, ARL2, PTPN4,
GDPD1, CDH11, WDR41, PARP3, TADA1, KRTAP13-2, CHAC2, ITGA10, ANKRD63, GAB1, ZC3H13, AXIN1, SLC2A11, IFT38, EXD1, PRKAB2, MIR1281, ZSCAN26, METTL2B, OSBPL7, RPIA, USPL1, TRMT2A, RGS7BP, HYCC2,
LPIN3, SRD5A3, GRM5, PPA2, RPL36A, TMEM179B, MIR4521, CLYBL, UBR2, FMNL2, FXR2, NIPSNAP2, CCDC83, LITAF, FBXO34, URB2, CSTF3, POMT2, GLIPR1L2, NDUFAF2, NDUFB11, HCG11, LUC7L2, BNIP1, TTC14,
PLPP3, DNM1, BATF2, ROMO1, BCAR3, RNF6, TMED1, DDX55, SYNE2, HOOK2, HSPA4L, LRRC8C, GAB2, MIR636, CDADC1, NPR1, GPSM2, CPSF1, YKT6, TMSB15A, R3HCC1, DPH7, INSYN2B, ARMC5, MAP3K15,
SERAC1, MEAF6, HEATR5A, RBM47, ZMAT3, MBTPS2, EEA1, COBLL1, SPR, DECR1, PCP4, RWDD3, RPL11, ABR, ALG10, ZNF594, COL6A2, GAS2L1, FBXO42, FUCA1, SLC44A3, ERBB3, RDX, SLC38A4, DENND6B,
LINC00240, CEP83, NOL3, HMGN3, IL6ST, TBX21, WRAP73, CCZ1, PCSK5, SYCE3, SEPTIN2, PINK1, MTMR9, PCDHB12, TLR6, TOR2A, LRRC34, KIF21A, POLE2, AFF1, NRIP2, RNF2, NADK2, RERG, LNP1,
MIR155HG, GRPR, ICA1L, LINC00473, TMED3, TMT1B, MFSD11, AQP11, RAB11A, ATP5ME, ADAM17, PDSS2, EDAR, DACT1, HTR7, SYN1, BCRP2, ASF1A, PAIP2, RBPJ, DHRS7, SOS1, ITGAV, GRIA4, PHOSPHO2,
HEATR1, MICAL1, ZNF219, ZNF502, NOP10, CHD1L, ZRANB2, TENM4, STOML1, GAMT, DRC1, ACKR3, BLOC1S5-TXNDC5, SGK1, KRTAP1-1, TOMM20L, RGPD6, SNX7, SUMF2, PELI1, DDX6, NIP7, EIF4E2, MIR4515, RAB11FIP2,
USP25, MMP17, ZNF821, KIAA1191, FAM50B, UBE2L6, GALT, PTPRK, CPEB3, KDELR1, UBE2O, RALGAPA1, ATG7, PPP6C, CA5B, SRGAP3, ADGRG3, PIAS2, CPNE2, ZDHHC5, MED12L, HNRNPU, TRAM1, EARS2, GPR160,
GATA6, PCDHB18P, TOMM22, NEGR1, RABGGTA, SCO1, NUDT4B, CRYBA1, SKIL, PCDHB2, GPR37L1, PIP5K1C, NPY1R, PIK3IP1, RPS25, WFDC10A, ZNF433, ANTKMT, F2R, CNNM3, ZNF354B, CTNNA2, TDRD3, NSG2, AHCY,
BTBD1, EIF2B4, SNAR-B2, PAK1, GTF2IRD2, NDUFB7, APOL1, CCND1, TWSG1, KBTBD2, MYO18A, EIF3C, CASP3, CAMK2D, PRKAG1, SYS1, P4HA3, ZNF229, PCNX1, FLRT3, CAD, PSD3, C2CD4A, IDH3G, RUFY4,
NMUR1, CILK1, KDM1A, PDRG1, SEC62, SLTM, MAP7, PRDX4, GLRB, FXR1, PKD2, VPS37A, ZNF711, ADAM32, SLC60A2, PRSS50, CTPS1, CHST13, MCM3AP-AS1, ANKRD36, LRRC8C-DT, MED4, PDS5A, APBA3, MIS18BP1,
SETD1A, MDP1, ENDOD1, MAT2B, PLEKHJ1, AADAT, HBQ1, LIN7B, SLC37A2, CAB39, SAMD11, RAB21, CTNNB1, ABCD2, GNB1L, ZNF391, PTPN13, TMEM18, PTPRM, MNAT1, ARL8B, IFI35, EID2B, ZNF883, MDGA1,
MTFMT, KY, ABCB7, TPST1, SARAF, SCN9A, MINDY2, ALX4, NBPF10, MTHFS, PHF24, CSTF2T, RADIL, CYB561D1, RPS20, ATP1A1, MALL, NMU, NDUFAF4, HIF1AN, SPECC1, NF2, MARCHF3, USP2, SLC16A14,
SYT6, OSBPL3, FTSJ3, LRRC59, PKIG, ARMC10, HM13, SCN3A, NOB1, KIF1B, FZD4, GYS1, CNOT2, DDAH2, GGT7, RAB12, LINC02389, TMEM145, PIGW, RFX3, HPS1, HACL2, LMBRD1, MRPL34, UBA6-DT,
SNHG11, KCTD16, SH3BGRL3, NDST2, FAM124A, PANK2, IL15RA, DEF6, OGFRL1, KCNT1, TWF1, SLC61A1, YTHDF2, TCTN3, GAPVD1, SLC25A51, KLHL24, INTS9, FAM131C, GUSBP1, PELI2, ATP6V0E2, MRPL38, KMT2E, RHOT2,
SPECC1L, HNRNPA2B1, BPGM, ZNF266, DAB2, MIR663A, POU2F1, ZNF555, TMEM238, GAA, RINT1, STXBP3, TBC1D9B, PRKCA, ECHDC2, RAPGEF3, TBC1D12, OCRL, GBA1, FAM171B, PIP4P2, TTPAL, TNS3, PDS5B, SBDS,
TUBB2A, CCDC74A, PPP1R9A, SNAI3-AS1, PCDHA5, SNORD1C, LYPD6B, VCF1, CATSPERD, MOB3B, INPP5E, DUSP11, ITGB3, SIRT1, STYK1, C2CD3, ZBTB39, NR2F1, MAP4K5, ZNF785, STX16-NPEPL1, NFKBIL1, TPH2, DIRAS2, IPO9,
ALCAM, GLUD2, PDE3B, LAMA2, INPP4A, NUF2, B4GALNT1, TIMM8B, CAMLG, C1RL, BOLA3, RETREG2, OR56A1, SPRY4, RNF150, CREB3L4, POLDIP3, HINT3, IRAG1-AS1, CD24, RIOK1, PRTFDC1, ATP6V1G2, CAGE1, MIR449C,
GRK4, GYG2P1, FGF7, TMX1, SLC36A1, MS4A15, GMDS, ARPC3, LPAR1, PCCB, PTGER1, FOXM1, STEAP1B, ZC3H7A, NSMAF, YLPM1, CREG2, NOL7, LRRC58, CDS2, ARV1, RND3, TSPAN6, SLC25A22, SDHAP3,
ZNF770, PINX1, RAB14, RPP40, ITGBL1, ATG16L2, NETO2, GTPBP10, CNTN5, ZC4H2, ELOVL7, PCDHGA2, MBD2, POLR2H, RANBP9, ZBBX, AKAP7, NEURL2, HIF1A, MCFD2, FADS2, FGD6, SH3RF2, RNF144A, ERO1A,
GFRA1, CPNE3, HMGCLL1, ZCCHC9, MZT2A, CHD9, SDC1, STX8, NDUFA7, GGACT, IRF9, HS1BP3, GEMIN4, COPS8, ZNF746, SSBP1, NCOA4, TOM1L1, AKAP1, TAF12, ADAMTSL5, ZNF589, FRMD6-AS1, TIPRL, ECI1,
FAM3C, MIR421, FAM171A2, SVIP, NFS1, LINC00526, RBM48, DENND4B, DNLZ, HADHB, IRAK4, LXN, SEPTIN14, OAF, DBNDD1, OXTR, NECAP2, FOXO1, RWDD4, LSM4, PTP4A2, MAP4K2, FOSL2, CLTB, DGCR6,
ANO3, EPRS1, PLEKHA8P1, COL8A2, ABCA17P, ATL3, SMYD3, PCDHGB7, PHAX, SGPL1, PRR23B, AQP3, COG6, IQCH, ZNF611, FYN, SCRN2, PCDHB10, CDKN2B, THAP2, HMCN1, TIAM1, TBC1D19, CDC73, PLCXD2,
BDH2, CD82, CMTR2, GREM2, TPT1, ULK3, GLIS3, RTN4, XRN2, OTUD3, JADE3, CCDC144NL, CALB2, HAUS5, MIR100HG, RNF141, TMOD1, CERKL, PPP1CB, ORC2, MICAL3, RPL10A, PDCD6IP, SLC25A36, P4HTM,
ITGA1, IKBIP, MRPL23, SLC16A1, PIGF, SPSB4, ZNF691, ERCC5, DEFB1, AGAP2-AS1, PRPF18, ZNF786, TSSK3, SLC19A1, NEURL3, N4BP2, ELP4, AANAT, WNT9B, FRG1, RNF146, SEC24B, SCO2, PKN3, MMAA,
CARM1, TMC5, POLH, ALKBH5, EID2, IQGAP2, FANCI, RAPH1, CSDE1, DIP2B, AGFG1, MORN4, PRDX5, QRFP, BCO2, DEF8, TUT4, RHOC, HMGN4, PDCL3, CMPK1, MELTF-AS1, DOCK4, TRAPPC5, NOXA1,
SNHG7, LRRTM3, NUP205, USP38, NIPAL2, TLR10, SYN3, PCDHA3, DSTYK, RHOT1, GCHFR, CREBBP, MIEN1, POLR3B, TTLL4, GTF2H2B, DDHD2, MYH10, ANO6, MYO19, AIRE, MECR, SCAF8, CUX1, IPO7,
BRIX1, USP42, ARAP2, BOLL, PPM1F, SLC35B2, SPRYD4, CDC42BPG, HSD3B7, NAE1, CT45A5, TSFM, EPHX4, RAD51D, CFAP58, XTBD1, MAPK1IP1L, TRIP4, FAM66A, ERP29, SOX13, ATP6V1D, PPP2CB, NR1D2, EMID1,
ZDHHC18, TRA2B, SNHG20, HMSD, RNF123, MAN2A1, NAPB, MIR3196, ZC3H10, PARL, KCNJ6, GSPT2, DAB1, FAM161B, POLR1F, VPS8, GOLM1, SRSF3, RGS9, GJA3, EEF1AKMT1, ERO1B, NAA80, BLM, PPIH,
MRPS33, FA2H, ATP6V0B, REL, FLNA, ARF6, PCM1, XKR5, GRIK4, SMG7-AS1, SSRP1, BCAS4, MRPL58, ARF4, PCDHGA11, TMEM116, WDFY2, CYP7B1, SCARA5, NFKBIA, KIFC3, MAP3K20, HNRNPUL1, POPDC1, AACS,
EXOSC3, KIF20B, GUSBP2, H4C12, LDB1, CYP2R1, PRSS30P, HMOX1, KCNIP4, PMPCB, CLOCK, TOM1, CRLF3, RNLS, PLXNB3, PIGH, HSBP1L1, LPGAT1, SNAR-B1, IFT46, EP400, MTCH2, B3GLCT, TNS1, ANKRD18B,
LMBR1L, KDM3B, ZNF148, TUBBP5, AQR, THSD1P1, CGRRF1, MYH7B, HLCS, TMOD4, PXDC1, DCLRE1B, PCNA, ITPRID2, NRF1, PEX1, SOCS2, KAT2B, SGCZ, CAV1, RAD1, ZC3H7B, RASGEF1C, PDCD11, NOL9,
WIPF2, FAF2, SH3GLB1, MEST, PHKG1, MRPL1, BNIP3L, ANKRD2, CLUL1, FLI1, MOB1B, PEX3, CD80, KIFBP, TEN1, FNTB, VWA1, ADD2, PRPF40B, HEBP2, CCZ1B, HSPH1, LSM11, VRK2, DDX46,
IQCB1, ZNF425, GLTP, STK32A, GRK2, RNF216P1, NPHP3, CCDC149, TSN, AK5, SEC23A, EDEM2, CPNE4, WWP1, CNOT7, CLU, EXOSC1, POLR2J2, PBLD, CEBPA, DNMT3B, JADE1, PPIP5K1, ALKBH2, CEP135,
MAN1A1, HECTD2, SORL1, COX15, CCDC88A, SAE1, EXD3, ANKRD6, ZNF593, ZNF114, GPRC5B, DYNLT2, VTI1A, MAT1A, MLH3, EXTL3, RBBP6, INO80D, ZNF607, MREG, OVCA2, SLC19A2, DLG3, DIAPH2, CTNND2,
COIL, PCDHB5, CGB2, SCG2, SEMA3A, RNF216, CACNB2, CHMP6, TMEM242, FAM66E, TYSND1, MT1DP, MSL1, VPS25, USP4, MIF4GD, CLSTN2, FBXW5, CHN1, GALNT14, LANCL1, NLGN3, ABLIM3, CREB3, ZNF814,
CACNG7, LRRC8A, CLGN, LRRC15, RP9P, CBLN2, MIR330, LRATD1, RPS15, AP4E1, GJC3, CSPP1, CDCA8, MIR3939, ITGA4, IGBP1, NMT2, ALG13, ASB8, TICAM2, GPATCH2, FRA10AC1, NDUFB10, MXRA5, POLR2C,
PCGF5, SH3KBP1, SPTBN1, TCHP, HOTAIRM1, CCDC59, MIR1322, RPL26L1, RRS1, PCDH15, EPDR1, RPP14, PNPLA4, WIF1, NGFR, KCTD12, ROR1, SLC6A17, REXO2, RFESD, EML5, SH3RF1, ACCS, OTUD4, YARS2,
ADCYAP1, EOMES, CDKN2B-AS1, FAF1, CALCRL, NCOA5, TAF1C, ZNF280C, EFHD1, MAP3K1, ABO, CELF1, CSK, LINC01235, KAT5, RUBCN, LRIF1, KIFAP3, MND1, PRAME, VSTM4, UNC79, CREM, YTHDC2, MELTF,
CHAC1, FAM201A, MNMIP1, HS3ST1, EEF2K, BCL2L1, HTR1E, RPS17, COX8C, ZNF554, IZUMO4, LAMB2, FOXA3, CEP350, EIF1B-AS1, GSTA4, PLPP6, NDUFB3, TBPL1, KAT6B, ADGRG6, EPN2, KCNJ11, AAGAB, POLR2J4,
WDR70, SLC22A17, NEK5, TDP2, SETDB1, RCC2, MAST1, SOCS5, LAMTOR5, SRBD1, P4HA1, PHC3, NCKAP1, UQCRC1, ACOT13, B3GALNT1, ABHD1, PCDHA4, HACL1, MARCHF7, GRIA3, THOC2, TLCD1, IRAK2, ISG20,
IFFO1, REEP5, SLC35G1, ULBP1, PSMC3IP, ZBTB33, SPP1, METAP1, LOH12CR2, BLOC1S5, TXNRD1, CATSPER4, FGF9, H1-1, RBM23, VGLL2, IL6R, RAB24, TTC13, VPS4A, ENDOG, FAM133B, ZNF697, COMMD8, GHITM,
EPM2A, CCDC180, SLC9A5, ARPP19, SPATS2, FRMD4B, IMPDH2, CASK, TMEM131L, SULF2, EXOSC6, BARX2, ABHD8, IGF1, ARSG, DNMT3A, CDCA7, ZNHIT6, FGFBP2, SYNGR1, BORCS5, GFRA2, NCOA3, ZSCAN12, CALHM5,
PTPRU, MUS81, MOXD1, ARHGEF37, NPHP3-AS1, EIF5B, CIAO3, IRAK1, RPS3A, NLE1, STEAP2, PRKCQ, EIF3G, ZDHHC13, CAMK4, KYAT1, SYTL2, CCN1, GLB1L3, ZNF767P, ARFGEF2, C1S, HNRNPK, SLC25A15, DPEP3,
TRIM24, ULK2, NFIA, CDC37L1, RAI14, DDX47, KCTD17, PARP14, ARSA, SNAI1, DUT, RAB6A, CLUHP3, ESYT2, DOC2GP, STARD10, WRNIP1, GTF2H5, FRMPD1, TK1
